Relations of Homo sapiens AMIGO1 in curated interaction databases, through Pathway Commons

AMIGO1 interacts with ADAM21 (IntAct/BioGRID) [PMID 28514442]; ADAM33 (IntAct/BioGRID) [PMID 28514442]; ADIPOQ (IntAct/BioGRID) [PMID 32296183]; AMIGO2 (BioGRID) [PMID 12629050]; AMIGO3 (BioGRID) [PMID 12629050]; ANKRD46 (IntAct/BioGRID) [PMID 32296183]; ASGR1 (IntAct/BioGRID) [PMID 32296183]; ATM (BioGRID) [PMID 33961781]; B3GALNT2 (BioGRID) [PMID 33961781]; B3GNT3 (IntAct/BioGRID) [PMID 26186194, 28514442]; BNIP3 (IntAct/BioGRID) [PMID 32296183]; C2CD2L (IntAct) [PMID 32296183]; C3orf52 (IntAct/BioGRID) [PMID 32296183]; CANX (BioGRID) [PMID 33961781]; CD1B (IntAct/BioGRID) [PMID 26186194, 28514442]; CLDN11 (IntAct/BioGRID) [PMID 32296183]; CLDN9 (IntAct) [PMID 32296183]; CLGN (BioGRID) [PMID 33961781]; CNPY3 (BioGRID) [PMID 33961781]; CSF1 (BioGRID) [PMID 33961781]; CXCL9 (IntAct/BioGRID) [PMID 32296183]; DDX39A (BioGRID) [PMID 32393512]; DNM1 (BioGRID) [PMID 33961781]; DNM2 (BioGRID) [PMID 33961781]; DNM3 (BioGRID) [PMID 33961781].
AMIGO1 interacts with EDDM3B (IntAct/BioGRID) [PMID 32296183]; ERLIN2 (IntAct/BioGRID) [PMID 26186194, 28514442]; FAM3C (IntAct) [PMID 32296183]; GABRA3 (IntAct/BioGRID) [PMID 28514442]; GJB2 (IntAct/BioGRID) [PMID 32296183]; GLMN (BioGRID) [PMID 33961781]; GP1BB (BioGRID) [PMID 33961781]; GPR183 (IntAct/BioGRID) [PMID 26186194, 28514442]; GUCD1 (BioGRID) [PMID 33961781]; HHATL (IntAct/BioGRID) [PMID 32296183]; IGFBP5 (IntAct/BioGRID) [PMID 32296183]; IGSF3 (BioGRID) [PMID 33961781]; IL17RB (IntAct/BioGRID) [PMID 28514442]; INSL5 (IntAct/BioGRID) [PMID 28514442]; ITM2B (IntAct/BioGRID) [PMID 26186194, 28514442]; KCNB1 (BioGRID) [PMID 34137443]; KCNB2 (BioGRID) [PMID 34137443]; KIAA2013 (IntAct/BioGRID) [PMID 28514442]; KLRC1 (BioGRID) [PMID 33961781]; LDLRAD1 (BioGRID) [PMID 33961781]; LMO3 (IntAct/BioGRID) [PMID 32296183]; LRRTM1 (IntAct/BioGRID) [PMID 28514442]; MALL (IntAct/BioGRID) [PMID 32296183]; MIP (IntAct) [PMID 32296183]; MPPE1 (IntAct/BioGRID) [PMID 28514442].
AMIGO1 interacts with MPZL1 (BioGRID) [PMID 33961781]; MYORG (BioGRID) [PMID 33961781]; NCEH1 (IntAct/BioGRID) [PMID 28514442]; NGLY1 (BioGRID) [PMID 33961781]; NINJ2 (IntAct/BioGRID) [PMID 32296183]; NKG7 (IntAct/BioGRID) [PMID 32296183]; NOP9 (BioGRID) [PMID 33961781]; ODR4 (BioGRID) [PMID 33961781]; PGA4 (IntAct/BioGRID) [PMID 32296183]; PGAP2 (IntAct/BioGRID) [PMID 32296183]; PICK1 (IntAct/BioGRID) [PMID 26186194, 28514442, 33961781]; PLPP6 (IntAct/BioGRID) [PMID 32296183]; PNLDC1 (IntAct/BioGRID) [PMID 28514442]; PON2 (IntAct/BioGRID) [PMID 26186194, 28514442]; PROM2 (IntAct/BioGRID) [PMID 32296183]; PTPRK (IntAct/BioGRID) [PMID 26186194, 28514442]; PTTG1IP (IntAct/BioGRID) [PMID 32296183]; RDH13 (BioGRID) [PMID 33961781]; RPRM (IntAct/BioGRID) [PMID 32296183]; SCNN1D (IntAct/BioGRID) [PMID 28514442]; SELENOK (IntAct/BioGRID) [PMID 32296183]; SLC38A1 (IntAct/BioGRID) [PMID 32296183]; SLC38A7 (IntAct/BioGRID) [PMID 32296183]; SLC41A1 (IntAct/BioGRID) [PMID 32296183]; SLC41A2 (IntAct) [PMID 32296183].
AMIGO1 interacts with ST8SIA3 (IntAct/BioGRID) [PMID 28514442]; ST8SIA4 (IntAct/BioGRID) [PMID 28514442]; STX8 (IntAct/BioGRID) [PMID 32296183]; TM4SF5 (IntAct/BioGRID) [PMID 32296183]; TMEM223 (BioGRID) [PMID 33961781]; TMEM50B (IntAct/BioGRID) [PMID 32296183]; TMEM60 (IntAct/BioGRID) [PMID 32296183]; TMEM79 (IntAct/BioGRID) [PMID 32296183]; TMPRSS12 (IntAct/BioGRID) [PMID 28514442]; TNMD (IntAct/BioGRID) [PMID 32296183]; TSPO (IntAct/BioGRID) [PMID 32296183]; TUBB8 (BioGRID) [PMID 33961781]; UFSP2 (BioGRID) [PMID 33961781]; UPK2 (IntAct/BioGRID) [PMID 32296183]; VIRMA (BioGRID) [PMID 29507755]; XPO5 (BioGRID) [PMID 33961781]; ZACN (IntAct/BioGRID) [PMID 26186194, 28514442]; ZBED5 (BioGRID) [PMID 33961781]; ZNF146 (BioGRID) [PMID 33961781]; ZNF276 (BioGRID) [PMID 33961781].